RPL37 (Homo sapiens): relations recorded in MSigDB transcription factor motif sets

RPL37 has its expression controlled by ELK1; GABPA; GABPB1; GABPB2; SP1.